progressive microcephaly with simplified gyral pattern and cerebellar hypoplasia
Homo sapiens, Alliance of Genome Resources disease annotations

A congenital nervous system abnormality characterized by severe to profound global developmental delay with inability to sit or walk independently, almost no cognitive development, poor visual fixation, and absent speech; progressive, severe microcephaly; and notable structural brain abnormalities apparent on brain imaging, including simplified gyral pattern, lissencephaly, partial or complete agenesis of the corpus callosum, enlarged ventricles, and cerebellar hypoplasia, that has material basis in heterozygous mutation in the CRNKL1 gene on chromosome 20p11.

Identifier: DOID:0070716
Synonyms: MGCH; MICROCEPHALY, PROGRESSIVE, WITH SIMPLIFIED GYRAL PATTERN AND CEREBELLAR HYPOPLASIA
Parent terms: is a autosomal dominant disease; is a congenital nervous system abnormality
Evidence codes: IAGP association of genotype and phenotype

Associated genes (1):
- CRNKL1 (crooked neck pre-mRNA splicing factor 1): implicated, IAGP
